Organism: Arabidopsis thaliana
Source: Gene Ontology annotations
Aspect: molecular function
Further genes annotated only to more specific terms: 606
Evidence codes: IBA biological aspect of ancestor; IDA direct assay; IEA electronic annotation

Genes annotated directly (4):
- AT2G18600 (Ubiquitin-conjugating enzyme family protein): enables, IEA
- ATG10 (autophagocytosis-associated family protein): enables, IEA; IBA
- ATG3 (autophagy 3 (APG3)): enables, IEA
- RCE1 (RUB1 conjugating enzyme 1): enables, IDA PMID:10611386; IEA

GO term: ubiquitin-like protein transferase activity
Catalysis of the transfer of a ubiquitin-like from one protein to another via the reaction X-ULP + Y = Y-ULP + X, where both X-ULP and Y-ULP are covalent linkages. ULP represents a ubiquitin-like protein.
Identifier: GO:0019787
Synonyms: small conjugating protein transferase activity
Parent terms: is a aminoacyltransferase activity; is a catalytic activity, acting on a protein
Child terms with annotated genes: ubiquitin-protein transferase activity (590); NEDD8 transferase activity (5); SUMO transferase activity (5); ubiquitin-like protein conjugating enzyme activity (44); ubiquitin-like protein ligase activity (494); UFM1 transferase activity (2)
